Organism: Bos taurus
Source: Gene Ontology annotations
Aspect: cellular component
Evidence codes: IEA electronic annotation

Genes annotated directly (3):
- LAMB1 (laminin subunit beta 1): part of, IEA
- LAMA1 (laminin subunit alpha 1): part of, IEA
- LAMA2 (laminin subunit alpha 2): part of, IEA

GO term: laminin-211 trimer
A laminin complex composed of alpha2, beta1 and gamma1 polypeptide chains.
Identifier: GO:0005607
Synonyms: laminin-2 complex; laminin-211 complex
Parent terms: is a laminin trimer
